Organism: Drosophila melanogaster
Source: Gene Ontology annotations
Aspect: biological process
Evidence codes: IMP mutant phenotype

Genes annotated directly (2):
- cpx (complexin): involved in, IMP (part of response to insulin) PMID:27525480
- sky (skywalker): involved in, IMP PMID:21458671

Further genes annotated to more specific terms (1):
- mir-1000 (mir-1000 stem loop)

GO term: negative regulation of neurotransmitter secretion
Any process that stops, prevents, or reduces the frequency, rate or extent of the regulated release of a neurotransmitter.
Identifier: GO:0046929
Synonyms: down regulation of neurotransmitter secretion; down-regulation of neurotransmitter secretion; downregulation of neurotransmitter secretion
Parent terms: is a regulation of neurotransmitter secretion; is a negative regulation of neurotransmitter transport; is a negative regulation of secretion by cell
Regulates: negatively regulates neurotransmitter secretion
Child terms with annotated genes: negative regulation of glutamate secretion, neurotransmission (1)
